Organism: Mus musculus
Source: Mouse Genome Informatics, Mammalian Phenotype annotations of single-gene genotypes

Genes whose perturbation gives this phenotype (14):
- Yap1 (yes-associated protein 1): Yap1<tm1Smil>/Yap1<tm1Smil> PMID:16354681
- Etv2 (ets variant 2): Etv2<tm1Dlim>/Etv2<tm1Dlim> PMID:18462699
- Tal1 (T cell acute lymphocytic leukemia 1): Tal1<tm1Sho>/Tal1<tm1Sho> PMID:7830794; Tal1<tm1Wehi>/Tal1<tm1Wehi> PMID:7624372; Tal1<tm2Wehi>/Tal1<tm2Wehi> PMID:10572089
- Csk (c-src tyrosine kinase): Csk<tm1Sia>/Csk<tm1Sia> PMID:8513497; Csk<tm2Sia>/Csk<tm2Sia> PMID:8513497
- Tfpi (tissue factor pathway inhibitor): Tfpi<tm1Gjb>/Tfpi<tm1Gjb> PMID:9819035
- Plcg1 (phospholipase C, gamma 1): Plcg1<tm2Gcrp>/Plcg1<tm2Gcrp> PMID:11744703
- F5 (coagulation factor V): F5<tm1Dgi>/F5<tm1Dgi> PMID:8900278
- Bmp4 (bone morphogenetic protein 4): Bmp4<tm1Blh>/Bmp4<tm1Blh> PMID:7657163
- Elp1 (elongator complex protein 1): Elp1<Gt(BGB184)Byg>/Elp1<Gt(BGB184)Byg> PMID:19015235
- Kdr (kinase insert domain protein receptor): Kdr<tm1Jrt>/Kdr<tm1Jrt> PMID:7596435; Kdr<tm1Jrt>/Kdr<tm1.1Msh> PMID:15644447; Kdr<tm1Jrt>/Kdr<tm1Jrt> PMID:15644447
- Fn1 (fibronectin 1): Fn1<tm1Hyn>/Fn1<tm1Hyn> PMID:8306876
- Ldb1 (LIM domain binding 1): Ldb1<tm1Lmgd>/Ldb1<tm1Lmgd> PMID:12490556
- Fgfr1 (fibroblast growth factor receptor 1): Fgfr1<tm1Jrt>/Fgfr1<tm1Jrt> PMID:8001822
- Lmo2 (LIM domain only 2): Lmo2<tm1Thr>/Lmo2<tm1Thr> PMID:8033210

Phenotype: absent visceral yolk sac blood islands
absence of the masses of developing blood cells attached to endothelium in the yolk sac
Identifier: MP:0001721
Synonyms: absence of blood islands; absent blood islands
Parent terms: is a abnormal visceral yolk sac blood island morphology
